# Congenital adrenal hyperplasia

Organism: Homo sapiens
Source: Human Phenotype Ontology gene annotations

A type of adrenal hyperplasia with congenital onset.

Genes with this phenotype in their diseases (7):
- CYP11B1 (cytochrome P450 family 11 subfamily B member 1): congenital adrenal hyperplasia due to 11-beta-hydroxylase deficiency (OMIM:202010)
- CYP17A1 (cytochrome P450 family 17 subfamily A member 1): Congenital adrenal hyperplasia due to 17-alpha-hydroxylase deficiency (ORPHA:90793, very frequent)
- H6PD (hexose-6-phosphate dehydrogenase/glucose 1-dehydrogenase): Hyperandrogenism due to cortisone reductase deficiency (ORPHA:168588, frequent)
- HSD11B1 (hydroxysteroid 11-beta dehydrogenase 1): Hyperandrogenism due to cortisone reductase deficiency (ORPHA:168588, frequent)
- HSD3B2 (hydroxy-delta-5-steroid dehydrogenase, 3 beta- and steroid delta-isomerase 2): Congenital adrenal hyperplasia due to 3-beta-hydroxysteroid dehydrogenase deficiency (ORPHA:90791, very frequent)
- POR (cytochrome p450 oxidoreductase): congenital adrenal hyperplasia due to cytochrome P450 oxidoreductase deficiency (OMIM:613571)
- STAR (steroidogenic acute regulatory protein): congenital lipoid adrenal hyperplasia due to STAR deficency (OMIM:201710)

Identifier: HP:0008258
Parent terms: is a Adrenal hyperplasia
